nuclear import signal receptor activity
Aspergillus nidulans FGSC A4, Gene Ontology annotations

Combining with a nuclear import signal (NIS) on a cargo to be transported, to mediate transport of the cargo through the nuclear pore, from the cytoplasm to the nuclear lumen. The cargo can be either a RNA or a protein.

Identifier: GO:0061608
Parent terms: is a nucleocytoplasmic carrier activity
Aspect: molecular function
Evidence codes: IBA biological aspect of ancestor; IEA electronic annotation

Genes annotated directly (3):
- kapA (karyopherin alpha): enables, IBA; IEA
- ANIA_00906 (karyopherin beta): enables, IBA; IEA
- ANIA_05717 (nuclear import receptor PSE1): enables, IBA; IEA

Genes annotated directly: enables, IBA (9):
- ANIA_00926 (karyopherin-beta family protein kapC)
- ANIA_02120 (karyopherin kapJ)
- ANIA_02164 (putative importin beta-5 subunit)
- ANIA_04053 (protein kapH)
- ANIA_06006 (karyopherin kapD)
- ANIA_06734 (nuclear import receptor MTR10)
- ANIA_07731 (protein kapN)
- ANIA_10034 (OPI10 family protein)
- ntf2
